oxidoreductase activity, acting on a sulfur group of donors, disulfide as acceptor
Aspergillus nidulans FGSC A4, Gene Ontology annotations

Catalysis of an oxidation-reduction (redox) reaction in which a sulfur-containing group acts as a hydrogen or electron donor and reduces disulfide.

Identifier: GO:0016671
Synonyms: oxidoreductase activity, acting on sulphur group of donors, disulphide as acceptor
Parent terms: is a oxidoreductase activity, acting on a sulfur group of donors
Child terms with annotated genes: phosphoadenylyl-sulfate reductase (thioredoxin) activity (1); peptide-methionine (S)-S-oxide reductase activity (1); peptide-methionine (R)-S-oxide reductase activity (1); L-methionine (S)-S-oxide reductase activity (1); L-methionine (R)-S-oxide reductase activity (1)
Aspect: molecular function
Evidence codes: IEA electronic annotation

Genes annotated directly (3):
- ANIA_01932 (peptide-methionine (R)-S-oxide reductase): enables, IEA
- ANIA_10271 (GILT family protein): enables, IEA
- ANIA_10562 (peptide-methionine-S-sulfoxide reductase): enables, IEA

Further genes annotated to more specific terms (2):
- ANIA_07668 (L-methionine (R)-S-oxide reductase)
- sA
